acetylornithine deacetylase activity
Arabidopsis thaliana, Gene Ontology annotations

Catalysis of the reaction: N2-acetyl-L-ornithine + H2O = acetate + L-ornithine.

Identifier: GO:0008777
Parent terms: is a hydrolase activity, acting on carbon-nitrogen (but not peptide) bonds, in linear amides; is a deacetylase activity
Aspect: molecular function
Evidence codes: IBA biological aspect of ancestor; IDA direct assay; IEA electronic annotation

Genes annotated directly (1):
- AT4G17830 (Peptidase M20/M25/M40 family protein): enables, IDA PMID:28064246; IEA; IBA
